Organism: Homo sapiens
Source: DISEASES (Jensen lab), knowledge channel; confidence from 1 to 5

Genes annotated directly (3):
- ACTB (actin beta): confidence 2, AmyCo
- ACTG1 (actin gamma 1): confidence 2, AmyCo
- LGALS7 (galectin 7): confidence 2, AmyCo

Genes annotated directly: confidence 4, UniProtKB-KW (261):
AFDN, AFF1, AFF4, AGAP2, AGR2, AKAP13, AKIP1, AKT2, AMBRA1, ARHGAP26, ARHGEF12, ARHGEF5, ASPSCR1, AURKA, AXIN1, AXL, BANP, BAX, BCAS3, BCAS4, BCL10, BCL2, BCL3, BCL6, BCL9,
BMI1, BRCC3, BRD7, BRMS1, BTG1, BUB1B, C10orf90, CARS1, CAVIN3, CBL, CCAR2, CCDC6, CCN4, CCNL1, CDKN1B, CDT1, CEACAM5, CEACAM6, CHD5, CMC4, CREB3L2, CRK, CSF1R, CSNK2A3, CTCF,
CYLD, DAB2, DAB2IP, DCC, DCUN1D1, DDIT3, DDX6, DEK, DNAJC27, DOCK4, ECT2, ELF4, ELL, ENTPD5, EPS15, ETS1, ETS2, ETV6, EVI2A, EVI2B, FAM3C, FCGR2B, FER, FES, FGF3,
FGF4, FGF5, FGF6, FGR, FOS, FOXO1, FOXO3, FOXO4, FRAT1, FRK, FSTL3, FYN, FYRD1, GAS7, GFI1B, GLI1, GMPS, GPS2, GSDME, HCK, HIC1, HIF3A, HLF, HMGA2, HOPX,
HOXA9, IL2, ING1, ING4, JAZF1, JUN, KAT6A, KCTD11, KCTD21, KCTD6, KDSR, KIF20B, LCK, LETMD1, LGR6, LHX4, LIMD1, LIN9, LMO2, LYL1, LYN, MAFB, MAS1, MCC, MCF2,
MCF2L, MECOM, MERTK, MFHAS1, MLH1, MLLT1, MLLT10, MLLT11, MLLT3, MLLT6, MOS, MRTFA, MSH2, MTCP1, MYB, MYC, NCKIPSD, NCOA1, NCOA4, NDRG2, NET1, NEURL1, NF2, NFKB2, NKX3-1,
NPRL2, NR4A3, NSD1, NSD2, NSD3, NTRK1, NUP214, OLIG2, PAF1, PARK7, PATZ1, PAX3, PAX5, PAX7, PBX1, PCM1, PDCD4, PDGFD, PDGFRB, PHB1, PICALM, PIM1, PIM2, PIM3, PLAG1,
PNN, POU2AF1, PRC1, PRCC, PRKCA, PRKCD, PRKCI, PTCH1, PTTG1, PTTG2, PYCARD, RAB8A, RARB, RASSF5, RBM15, RBMX, RECK, REL, RHOA, RNF213, RRAS2, RUFY3, SACK1A, SACK1B, SACK1D,
SALL4, SEC31A, SET, SETD2, SH3GL1, SIRT4, SIRT6, SKI, SPECC1, SPI1, SRC, SS18, SSX1, SSX2, SSX2B, STIL, STYK1, SUFU, SUZ12, TAF15, TAL1, TAL2, TBC1D3, TCF3, TCHP,
TCL1A, TCL1B, TCTA, TFE3, TFG, TFPT, TLX1, TNFRSF17, TOP1, TP73, TPM3, TPR, TRIM24, TRIM27, TRIM37, TSC2, TXNIP, URI1, USP4, USP6, VAV1, WDR11, WNT1, WNT3, WWOX,
WWTR1, XAF1, XBP1, YAP1, YES1, ZBTB7C, ZFYVE19, ZMYND11, ZMYND8, ZNF320, ZNF521

Genes annotated directly: confidence 3, AmyCo | confidence 4, AmyCo (5):
KRT5, KRT1, KRT14, SAA2, SAA1

Genes annotated directly: confidence 5, MedlinePlus (146):
RIT1 MPL RHOB PWWP3A TMEM127 EHBP1 NBN CREBBP AANAT KMT2C IGF2 CDK10 ERBB2 LRP2 RADIL H19 MED12 CASP8 FGFR3 STK11 PPP2R1B TYR SPTAN1 ETV4 TGFBR1
STAT3 NUMA1 ITGA6 ABCA3 DDR2 RB1 MRE11 RAD50 TPCN2 MC1R RNASEL PEG3 EZH2 CXCR4 PHOX2B STIM1 KITLG KEAP1 FIP1L1 CYP19A1 FGFR4 DROSHA SDHC LSP1 XRCC2
SDHA KMT2B IDH1 PLXNB1 EP300 STAT5B SDHB CD82 BARD1 KDM6A IRF4 PCNT MTAP CCNE1 PIGU LIG4 OPCML MAP3K1 ORAI1 KLF6 LAMA2 KMT2D SDHD POU6F2 XRCC3
ZFHX3 MITF POT1 REST CTNNA1 GNMT COL1A1 CDK6 HNF1B NRG1 MAP2K1 RAC1 EGF SLC2A4 MX2 AARS1 AR PRKN TBXT TYRP1 FEV SLC45A2 AMER1 RNF43 AAMP
NDC80 SRD5A2 IDH2 ERBB3 PLA2G6 CDKN1A HOXB13 TOX3 BRIP1 PCDHA13 FAT1 ARID1A MYH7B HERC2 SMARCA4 ELF3 DLEC1 CDH1 SMAD4 PTPN3 RAD51C DGCR8 RAD51D BAP1 ATM
ASIP CDK4 OCA2 MSR1 CTNNB1 NOTCH1 CALR ABCB7 STAG2 MAD1L1 RAD51 THPO AADAC TERT CTLA4 MYD88 KIF1B ROBO2 FCRL4 MSMB WRN

Genes annotated directly: confidence 5, MedlinePlus | confidence 4, UniProtKB-KW (63):
ABL1, AKT1, ALK, APC, ARAF, BCR, BRAF, BRCA1, BRCA2, CBFB, CCND1, CDC73, CDKN2A, CHEK2, EGFR, ELAC2, EPHB2, ERG, ETV1, EWSR1, FGFR2, FLI1, FLT3, FUS, GNAS,
HRAS, IRF1, JAK2, KIT, KMT2A, KRAS, LMO1, MAF, MAP3K8, MDM2, MET, MXI1, MYCN, MYH11, NF1, NPM1, NRAS, PALB2, PBRM1, PDGFB, PDGFRA, PIK3CA, PML, PTEN, RAF1,
RARA, RASSF1, RET, ROS1, RUNX1, RUNX1T1, SMARCB1, TET2, TP53, TSC1, VHL, WT1, ZBTB16

Genes annotated directly: confidence 4, AmyCo (8):
- PRL (prolactin)
- ODAM (odontogenic, ameloblast associated)
- APOE (apolipoprotein E)
- APCS (amyloid P component, serum)
- CHGB (chromogranin B)
- CALCB (calcitonin related polypeptide beta)
- CALCA (calcitonin related polypeptide alpha)
- APOA4 (apolipoprotein A4)

Term: ICD10:D4
